Organism: Nakaseomyces glabratus CBS 138
Source: Candida Genome Database phenotype annotations

Genes whose perturbation gives this phenotype (92):
- AAN1 (Aan1p): null, haploid, systematic mutation set PMID:27449515
- ADA2 (chromatin-binding transcription regulator ADA2): null, homozygous diploid, classical genetics PMID:29311082; null, haploid, classical genetics PMID:33318139; null, haploid, large-scale survey PMID:24945925
- ANP1 (Anp1p): null, haploid, large-scale survey PMID:24945925
- BCK1 (mitogen-activated protein kinase kinase kinase BCK1): null, haploid, large-scale survey PMID:24945925
- BEM2 (GTPase-activating protein BEM2): null, haploid, systematic mutation set PMID:27449515
- BFA1 (Bfa1p): null, haploid, systematic mutation set PMID:27449515
- BPT1 (ATP-binding cassette bilirubin transporter BPT1): null, haploid, systematic mutation set PMID:27449515
- CBK1 (serine/threonine protein kinase CBK1): null, haploid, large-scale survey PMID:24945925
- CCH1 (calcium channel protein CCH1): null, haploid, large-scale survey PMID:24945925; null, haploid, systematic mutation set PMID:27449515
- CHS1 (chitin synthase I): null, haploid, large-scale survey PMID:24945925
- CNA1: null, haploid, large-scale survey PMID:24945925; null, haploid, systematic mutation set PMID:27449515; null, haploid, classical genetics PMID:22690377; 1 more
- CNB1 (calcineurin regulatory subunit B): null, haploid, classical genetics PMID:22690377; null, haploid, large-scale survey PMID:24945925
- CPP1: null, haploid, systematic mutation set PMID:27449515
- CRR1 (putative glycosylase): null, haploid, systematic mutation set PMID:27449515
- CRZ1 (DNA-binding transcription factor CRZ1): null, haploid, classical genetics PMID:33318139; null, haploid, large-scale survey PMID:24945925; null, haploid, systematic mutation set PMID:27449515
- DEP1 (Rpd3L histone deacetylase complex subunit DEP1): null, haploid, large-scale survey PMID:24945925
- DNA2 (bifunctional ATP-dependent DNA helicase/ssDNA endodeoxyribonuclease DNA2): null, haploid, systematic mutation set PMID:27449515
- ECM7 (Ecm7p): null, haploid, systematic mutation set PMID:27449515
- ELG1 (Elg1p): null, haploid, systematic mutation set PMID:27449515
- ERG4 (delta(24(24(1)))-sterol reductase): null, haploid, classical genetics PMID:36108742
- ERG5 (C-22 sterol desaturase): null, haploid, classical genetics PMID:36108742; null, haploid, large-scale survey PMID:24945925
- ERG6 (sterol 24-C-methyltransferase): null, haploid, classical genetics PMID:36047961
- FKH2 (forkhead family transcription factor FKH2): null, haploid, systematic mutation set PMID:27449515
- FMP29: null, haploid, systematic mutation set PMID:27449515
- FTH1 (Fth1p): null, haploid, systematic mutation set PMID:27449515
- GCN5 (histone acetyltransferase GCN5): null, haploid, classical genetics PMID:35658596; null, haploid, classical genetics PMID:33318139
- GPR1 (Gpr1p): null, haploid, systematic mutation set PMID:27449515
- GTR2 (Gtr2p): null, haploid, systematic mutation set PMID:27449515
- GVI51_C03839 (alpha-mannosyltransferase): null, haploid, large-scale survey PMID:24945925
- GVI51_L06083 (KH domain-containing protein): null, haploid, large-scale survey PMID:24945925
- HOS2 (histone deacetylase HOS2): null, haploid, classical genetics PMID:33318139
- IKI1 (Elongator subunit IKI1): null, haploid, systematic mutation set PMID:27449515
- IME4 (mRNA (N6-adenosine)-methyltransferase): null, haploid, systematic mutation set PMID:27449515
- ITR1: null, haploid, systematic mutation set PMID:27449515
- KRE2 (alpha-1,2-mannosyltransferase KRE2): null, haploid, large-scale survey PMID:24945925
- LAF1 (Laf1p): null, haploid, systematic mutation set PMID:27449515
- LRG1 (GTPase-activating protein LRG1): null, haploid, systematic mutation set PMID:27449515
- MCM1 (MCM1): null, haploid, large-scale survey PMID:24945925
- MED2 (Med2p): null, haploid, systematic mutation set PMID:27449515
- MID1 (Mid1p): null, haploid, large-scale survey PMID:24945925; null, haploid, systematic mutation set PMID:27449515
- MID2 (Mid2p): null, haploid, large-scale survey PMID:24945925
- MKK1 (mitogen-activated protein kinase kinase MKK1): null, haploid, systematic mutation set PMID:27449515; null, haploid, large-scale survey PMID:24945925
- MKS1 (Mks1p): null, haploid, classical genetics PMID:33318139
- MNN10 (alpha-1,6-mannosyltransferase): null, haploid, large-scale survey PMID:24945925; null, haploid, systematic mutation set PMID:27449515
- MNN5 (alpha-1,2-mannosyltransferase MNN5): null, haploid, systematic mutation set PMID:27449515
- MNS1 (mannosyl-oligosaccharide 1,2-alpha-mannosidase): null, haploid, large-scale survey PMID:24945925
- MPS3 (Mps3p): null, haploid, large-scale survey PMID:24945925
- MSB1 (Msb1p): null, haploid, systematic mutation set PMID:27449515
- PAT1 (deadenylation-dependent mRNA-decapping factor PAT1): null, haploid, systematic mutation set PMID:27449515
- PDR16 (phosphatidylinositol transporter): null, haploid, systematic mutation set PMID:27449515
- PEP1 (type I sorting receptor): null, haploid, systematic mutation set PMID:27449515
- PKH2 (serine/threonine protein kinase PKH2): null, haploid, large-scale survey PMID:24945925
- PMT2 (dolichyl-phosphate-mannose-protein mannosyltransferase PMT2): null, haploid, systematic mutation set PMID:27449515; null, haploid, large-scale survey PMID:24945925
- POP2 (CCR4-NOT core DEDD family RNase subunit POP2): null, haploid, large-scale survey PMID:24945925
- PST1 (Pst1p): null, haploid, systematic mutation set PMID:27449515
- PTR3 (Ptr3p): null, haploid, large-scale survey PMID:24945925
- RAD5 (DNA helicase RAD5): null, haploid, systematic mutation set PMID:27449515
- RAD6 (E2 ubiquitin-conjugating protein RAD6): null, haploid, classical genetics PMID:36448018
- RLM1 (Rlm1p): null, haploid, large-scale survey PMID:24945925
- RPD3 (histone deacetylase RPD3): null, haploid, large-scale survey PMID:24945925; null, haploid, classical genetics PMID:33318139
- RSB1 (phospholipid-translocating ATPase RSB1): overexpression, haploid, classical genetics, in all three strains tested, including CBS138 and 2001 PMID:40622137
- RTT109 (H3 histone acetyltransferase RTT109): null, haploid, systematic mutation set PMID:27449515
- SCD5 (Scd5p): null, haploid, systematic mutation set PMID:27449515
- SDS3 (Sds3p): null, haploid, large-scale survey PMID:24945925
- SET1 (histone methyltransferase SET1): null, haploid, classical genetics PMID:36108742
- SET2 (histone methyltransferase SET2): null, haploid, classical genetics PMID:36108742
- SET3 (histone-binding protein SET3): null, haploid, classical genetics PMID:36108742
- SET6 (Set6p): null, haploid, classical genetics PMID:36108742
- SHR3 (Shr3p): null, haploid, systematic mutation set PMID:27449515
- SIN3 (transcriptional regulator SIN3): null, haploid, large-scale survey PMID:24945925; null, haploid, systematic mutation set PMID:27449515
- SIP3 (Sip3p): null, haploid, large-scale survey PMID:24945925
- SLA1 (cytoskeletal protein-binding protein SLA1): null, haploid, large-scale survey PMID:24945925
- SLG1 (Slg1p): null, haploid, classical genetics PMID:34305871; null, haploid, large-scale survey PMID:24945925
- SLT2 (mitogen-activated serine/threonine-protein kinase SLT2): null, haploid, systematic mutation set PMID:27449515; null, haploid, large-scale survey PMID:24945925; null, haploid, classical genetics PMID:34305871
- SNF1 (AMP-activated serine/threonine-protein kinase catalytic subunit SNF1): null, haploid, large-scale survey PMID:24945925
- SPP1 (Spp1p): null, haploid, classical genetics PMID:33318139
- SPT3 (transcriptional regulator SPT3): null, haploid, large-scale survey PMID:24945925
- SPT8 (SAGA complex subunit SPT8): null, haploid, classical genetics PMID:33318139
- SRO7 (Rab GTPase-binding protein SRO7): null, haploid, systematic mutation set PMID:27449515
- SSD1 (mRNA-binding translational repressor SSD1): null, haploid, large-scale survey PMID:24945925; null, haploid, classical genetics PMID:32825653
- STV1 (H(+)-transporting V0 sector ATPase subunit a): null, haploid, systematic mutation set PMID:27449515
- SWI4 (SBF complex DNA-binding subunit SWI4): null, haploid, systematic mutation set PMID:27449515; null, classical genetics PMID:25175946
- ULS1 (translocase ULS1): null, haploid, systematic mutation set PMID:27449515
- UPC2A: null, haploid, classical genetics PMID:34591857
- VAN1 (Van1p): null, haploid, systematic mutation set PMID:27449515
- VIG9: null, haploid, large-scale survey PMID:24945925
- WAR1 (War1p): null, haploid, systematic mutation set PMID:27449515
- YDJ1 (type I HSP40 co-chaperone YDJ1): null, haploid, systematic mutation set PMID:27449515
- YPK2 (putative protein kinase YPK2): null, haploid, classical genetics PMID:42429439; null, haploid, large-scale survey PMID:24945925; null, haploid, classical genetics PMID:34305871
- YPS1 (pepsin-like aspartic protease): null, haploid, classical genetics PMID:34305871
- ZMS1: null, haploid, systematic mutation set PMID:27449515
- ZRT3 (Zn(2+) transporter ZRT3): null, haploid, systematic mutation set PMID:27449515

Phenotype: resistance to chemicals: decreased (caspofungin)
Parent terms: is a resistance to chemicals: decreased
